GO term: mitochondrial proton-transporting ATP synthase complex assembly
Species: Homo sapiens
Database: Gene Ontology annotations
Description: The aggregation, arrangement and bonding together of a proton-transporting ATP synthase in the mitochondrial inner membrane.
Identifier: GO:0033615
Parent terms: is a mitochondrial respiratory chain complex assembly; is a proton-transporting ATP synthase complex assembly
Aspect: biological process
Evidence codes: IBA biological aspect of ancestor; IDA direct assay; IEA electronic annotation; IGI genetic interaction; IMP mutant phenotype; ISS sequence or structural similarity

Genes annotated directly (8):
- ATP23 (ATP23 metallopeptidase and ATP synthase assembly factor homolog): involved in, IBA
- ATP5F1D (ATP synthase F1 subunit delta): involved in, IMP PMID:29478781; IDA PMID:29499186
- ATPAF1 (ATP synthase mitochondrial F1 complex assembly factor 1): involved in, ISS; IBA
- ATPAF2 (ATP synthase mitochondrial F1 complex assembly factor 2): involved in, IGI with UniProtKB:P22135 PMID:11410595; IBA
- FMC1 (formation of mitochondrial complex V assembly factor 1): involved in, IMP PMID:28719601; IBA
- OXA1L (OXA1L mitochondrial inner membrane insertase): involved in, IMP PMID:17936786
- TMEM242 (transmembrane protein 242): involved in, IMP PMID:33753518
- TMEM70 (transmembrane protein 70): involved in, IMP PMID:18953340; IMP PMID:31652072; IDA PMID:32275929; IMP PMID:32275929; 5 more
